# L-cysteine desulfurase complex (GO:1990221)

Organism: Homo sapiens
Source: miEAA, GO Annotations indirect mature

microRNAs (189):
hsa-miR-4740-3p, hsa-miR-4430, hsa-miR-4638-5p, hsa-let-7i-5p, hsa-miR-624-3p, hsa-miR-6816-5p, hsa-miR-100-5p, hsa-miR-1304-3p, hsa-miR-8055, hsa-let-7b-5p, hsa-miR-6893-5p, hsa-miR-6787-5p, hsa-miR-935, hsa-miR-7158-3p, hsa-miR-6082, hsa-miR-222-5p, hsa-miR-3672, hsa-miR-1827, hsa-miR-3180, hsa-miR-1908-5p, hsa-miR-6499-3p, hsa-miR-374a-5p, hsa-miR-3664-5p, hsa-miR-3160-3p, hsa-miR-2681-3p,
hsa-miR-4736, hsa-let-7d-5p, hsa-miR-2467-3p, hsa-miR-640, hsa-miR-1237-5p, hsa-miR-377-3p, hsa-miR-1307-3p, hsa-miR-124-3p, hsa-miR-4697-5p, hsa-miR-5007-5p, hsa-miR-4680-5p, hsa-miR-619-5p, hsa-miR-3663-5p, hsa-miR-4757-5p, hsa-miR-193b-5p, hsa-miR-199a-3p, hsa-miR-4793-3p, hsa-miR-4466, hsa-miR-6776-5p, hsa-miR-202-3p, hsa-miR-3652, hsa-miR-4787-5p, hsa-miR-4738-3p, hsa-miR-7847-3p, hsa-miR-6808-5p,
hsa-miR-1252-3p, hsa-miR-30a-3p, hsa-miR-6744-3p, hsa-miR-559, hsa-miR-766-3p, hsa-miR-6742-5p, hsa-miR-650, hsa-miR-589-5p, hsa-miR-3196, hsa-miR-3129-5p, hsa-miR-940, hsa-miR-4458, hsa-miR-3606-5p, hsa-miR-6807-5p, hsa-miR-6131, hsa-miR-4257, hsa-miR-6864-3p, hsa-let-7c-5p, hsa-miR-6849-3p, hsa-miR-6512-3p, hsa-miR-548c-3p, hsa-miR-378a-5p, hsa-miR-6819-5p, hsa-miR-3662, hsa-miR-3135b,
hsa-miR-4536-5p, hsa-miR-6851-5p, hsa-miR-3174, hsa-miR-30d-3p, hsa-miR-6771-3p, hsa-miR-6821-3p, hsa-miR-7977, hsa-miR-4487, hsa-miR-6073, hsa-miR-6778-3p, hsa-miR-6516-5p, hsa-miR-3180-3p, hsa-miR-6506-5p, hsa-miR-145-5p, hsa-miR-3612, hsa-miR-6813-3p, hsa-let-7g-5p, hsa-miR-661, hsa-miR-4500, hsa-miR-6737-5p, hsa-miR-142-3p, hsa-miR-6890-3p, hsa-miR-8066, hsa-miR-8056, hsa-let-7a-5p,
hsa-miR-1910-3p, hsa-miR-3689d, hsa-miR-542-3p, hsa-miR-370-5p, hsa-miR-6880-5p, hsa-miR-4524a-3p, hsa-miR-369-3p, hsa-miR-504-3p, hsa-miR-122-5p, hsa-miR-374b-5p, hsa-miR-921, hsa-miR-411-5p, hsa-miR-764, hsa-miR-608, hsa-miR-6511a-5p, hsa-miR-1262, hsa-miR-6840-3p, hsa-miR-936, hsa-miR-4664-5p, hsa-miR-6812-5p, hsa-miR-620, hsa-let-7f-5p, hsa-miR-3934-5p, hsa-miR-6134, hsa-miR-24-3p,
hsa-miR-5698, hsa-miR-4639-3p, hsa-miR-3190-5p, hsa-miR-665, hsa-miR-658, hsa-miR-4645-5p, hsa-miR-342-5p, hsa-miR-5692b, hsa-miR-5186, hsa-miR-151a-5p, hsa-miR-98-5p, hsa-miR-143-5p, hsa-miR-455-3p, hsa-miR-4488, hsa-miR-299-3p, hsa-miR-125a-3p, hsa-miR-6086, hsa-miR-6736-5p, hsa-miR-6878-3p, hsa-miR-1270, hsa-miR-6794-3p, hsa-miR-2681-5p, hsa-miR-203b-3p, hsa-miR-3665, hsa-miR-7703,
hsa-miR-519d-5p, hsa-miR-4701-3p, hsa-miR-4286, hsa-miR-7153-3p, hsa-miR-1224-3p, hsa-miR-6742-3p, hsa-miR-663a, hsa-miR-558, hsa-miR-508-5p, hsa-let-7e-5p, hsa-miR-30e-3p, hsa-miR-129-5p, hsa-miR-506-3p, hsa-miR-1193, hsa-miR-6790-3p, hsa-miR-4772-3p, hsa-miR-5692c, hsa-miR-522-3p, hsa-miR-212-5p, hsa-miR-675-5p, hsa-miR-4635, hsa-miR-4673, hsa-miR-4284, hsa-miR-3926, hsa-miR-215-3p,
hsa-miR-6747-5p, hsa-miR-4651, hsa-miR-199b-3p, hsa-miR-545-5p, hsa-miR-377-5p, hsa-miR-4726-3p, hsa-miR-1247-3p, hsa-miR-500b-3p, hsa-miR-151b, hsa-miR-6866-5p, hsa-miR-548s, hsa-miR-6720-5p, hsa-miR-6741-3p, hsa-miR-3165
